PMC5598006-12864 2017 4117 MOESM2 ESM.xlsx-Suppl Table S4-Suppl Table S4 Genes And CGI S With At Least Three DM CpG Sites And 20 Enrichment Over Overmethylated Under Undermethylated DMPK
Homo sapiens, Enrichr library Rummagene kinases

Study: PMC5598006
Set type: gene sets mined from supplementary tables of open-access papers
Resource: https://rummagene.com/

Genes (170):
CDK20, NCKAP1, SLITRK3, ZNF735, RGS17, SLC12A9, EMP1, LPCAT2, NKX6-1, LRATD1, IRX4, ARHGAP17, SYT15B, GRIA4, ST6GAL2, HMX3, MAN2B2, NKX2-6, ZNF486, GPR162, FOXA1, POU4F1, HCN1, SCAMP2, PMP22,
OLIG1, SLC6A11, NFKBIE, ASCC1, KDR, ZNF471, GSX1, SIX1, LCA5, GNB3, PLCG1, PRR23C, TINCR, GGACT, SLC27A6, ZNF506, ADRA1D, BARHL2, PLPPR4, ZFP28, EN2, CBLN4, CIDEA, FAM110C, HOXD9,
MLF1, ST6GAL1, KCNJ2, TRAF1, SOX14, EDDM3B, SERPINB9, GABRA4, FOXG1, HMGCLL1, ZC3H7A, IPCEF1, NINL, SP8, ADGRL4, EDDM3A, TSPAN33, HOXD1, HOXA9, SLC5A7, AGBL4, SALL1, ZIC4, GBX2, NR2F2,
POU4F2, MSGN1, MSX1, SLITRK5, NRTN, UNCX, ETV1, ZNF722, THBD, FZD10, SNX18, NOX4, CXCR1, B4GALNT2, GRIA2, RGS13, AKAIN1, SLC15A4, TMPRSS4, TLX3, SOX11, ONECUT2, LRAT, GAS2L3, EPB41L3,
MEIOB, TRIL, ELOVL4, PTGS2, NETO1, NKX2-2, SALL3, PARD6G, CISH, GGA3, CRCT1, NKX2-8, TFAP2A, PTF1A, AQP6, CDH7, RECQL4, HOXD8, FOXB1, LPL, MIPOL1, ACADL, SPAG17, FOXD3, PAX3,
FOXQ1, PRR23B, FMNL3, IRX2, SLC35E2A, KIF12, ZNF667, FSTL5, HOXA10, DMRTA2, SYT15, IRX5, ZNF679, MEGF10, SLC35E2B, PCDH10, DNMBP, SLC5A8, MACROD2, ATP1A1, CCNG2, CDH8, TRIM58, LHFPL4, ISL1,
HOXD12, STAT5A, ZNF521, DSC3, ZNF454, EVX2, HTR1B, GRB2, HOXD11, SSTR1, APOC4, LRP12, PLXDC2, COMMD1, AADAT, NEFM, CD93, GIMAP8, CD74, PRR23A
